# smoothened

Organism: Homo sapiens
Source: Harmonizome dataset GeneRIF Biological Term Annotations
Set type: biological term
Association: gene-biological term associations from literature-supported statements describing functions of genes
Measurement: association by literature curation

Genes (13):
- ARRB2 (arrestin beta 2)
- GRK2 (G protein-coupled receptor kinase 2)
- PTCH1 (patched 1)
- SMO (smoothened, frizzled class receptor)
- RHOA (ras homolog family member A)
- GNA13 (G protein subunit alpha 13)
- PDGFRA (platelet derived growth factor receptor alpha)
- RACK1 (receptor for activated C kinase 1)
- SUFU (SUFU negative regulator of hedgehog signaling)
- RAC1 (Rac family small GTPase 1)
- GLI1 (GLI family zinc finger 1)
- SHH (sonic hedgehog signaling molecule)
- RBM5 (RNA binding motif protein 5)
